Organism: Homo sapiens
Source: miEAA, GO Annotations indirect mature

microRNAs (52):
hsa-let-7e-5p, hsa-miR-1268a, hsa-miR-1268b, hsa-miR-1292-3p, hsa-miR-136-5p, hsa-miR-155-5p, hsa-miR-18a-3p, hsa-miR-193b-5p, hsa-miR-197-3p, hsa-miR-23a-3p, hsa-miR-24-3p, hsa-miR-3120-5p, hsa-miR-3170, hsa-miR-3187-3p, hsa-miR-3199, hsa-miR-365a-5p, hsa-miR-365b-5p, hsa-miR-383-3p, hsa-miR-3921, hsa-miR-4251, hsa-miR-4258, hsa-miR-4267, hsa-miR-4269, hsa-miR-4284, hsa-miR-4329,
hsa-miR-4435, hsa-miR-4438, hsa-miR-4653-5p, hsa-miR-4701-5p, hsa-miR-4714-5p, hsa-miR-4716-5p, hsa-miR-4740-3p, hsa-miR-4743-3p, hsa-miR-4778-5p, hsa-miR-4781-3p, hsa-miR-515-5p, hsa-miR-519e-5p, hsa-miR-548s, hsa-miR-5586-5p, hsa-miR-5680, hsa-miR-588, hsa-miR-6089, hsa-miR-6715b-5p, hsa-miR-6761-5p, hsa-miR-6778-3p, hsa-miR-6821-5p, hsa-miR-6855-5p, hsa-miR-6888-3p, hsa-miR-6890-5p, hsa-miR-7151-3p,
hsa-miR-7977, hsa-miR-8052

microRNA set: GMP synthase activity (GO:0003921)
